Gene set: TG(18:3(6Z,9Z,12Z)/20:3n6/20:4(5Z,8Z,11Z,14Z))
Species: Homo sapiens
Database: Harmonizome dataset HMDB Metabolites of Enzymes
Link: http://www.hmdb.ca/metabolites/HMDB53100
Set type: metabolite
Association: protein-metabolite associations by manual literature curation
Measurement: association by literature curation

Genes (34):
- CPT1A (carnitine palmitoyltransferase 1A)
- P4HB (prolyl 4-hydroxylase subunit beta)
- LIPE (lipase E, hormone sensitive type)
- LIPF (lipase F, gastric type)
- APOA5 (apolipoprotein A5)
- APOA1 (apolipoprotein A1)
- DGAT2 (diacylglycerol O-acyltransferase 2)
- MOGAT2 (monoacylglycerol O-acyltransferase 2)
- MTTP (microsomal triglyceride transfer protein)
- PNPLA3 (patatin like domain 3, 1-acylglycerol-3-phosphate O-acyltransferase)
- APOC3 (apolipoprotein C3)
- LIPC (lipase C, hepatic type)
- CETP (cholesteryl ester transfer protein)
- MOGAT3 (monoacylglycerol O-acyltransferase 3)
- CPT2 (carnitine palmitoyltransferase 2)
- CPT1B (carnitine palmitoyltransferase 1B)
- MOGAT1 (monoacylglycerol O-acyltransferase 1)
- PNPLA4 (patatin like domain 4, phospholipase and triacylglycerol lipase)
- LPL (lipoprotein lipase)
- PNLIPRP2 (pancreatic lipase related protein 2 (gene/pseudogene))
- CEL (carboxyl ester lipase)
- DGAT1 (diacylglycerol O-acyltransferase 1)
- APOE (apolipoprotein E)
- LIPG (lipase G, endothelial type)
- SLC27A1 (solute carrier family 27 member 1)
- APOB (apolipoprotein B)
- PNLIP (pancreatic lipase)
- PNLIPRP1 (pancreatic lipase related protein 1)
- CES1 (carboxylesterase 1)
- APOA4 (apolipoprotein A4)
- PLB1 (phospholipase B1)
- LIPA (lipase A, lysosomal acid type)
- CD36 (CD36 molecule (CD36 blood group))
- MGLL (monoglyceride lipase)
